Organism: Homo sapiens
Source: DISEASES (Jensen lab), knowledge channel; confidence from 1 to 5

Genes annotated directly (2):
- APC (APC regulator of Wnt signaling pathway): confidence 5, MedlinePlus
- MUTYH (mutY DNA glycosylase): confidence 5, MedlinePlus

Term: familial adenomatous polyposis
An intestinal disease that is characterized by predisposition to colon cancer.
Identifier: DOID:0050424
Synonyms: adenomatous colonic polyposis; adenomatous intestinal polyposis; adenomatous polyposis coli; Adenomatous Polyposis Colus; Adenomatous Polyposis of the Colon; APC
Parent terms: is a autosomal genetic disease; is a Cronkhite-Canada syndrome; is a Adenomatous Polyps; is a Hereditary Neoplastic Syndromes; is a Colorectal Neoplasms
Child terms with annotated genes: familial adenomatous polyposis 2 (1)
